# PD235410

Organism: Homo sapiens
Source: Probes & Drugs

Targets (5):
- FGFR3 (fibroblast growth factor receptor 3): biochemical pActivity 7.73
- FGFR1 (fibroblast growth factor receptor 1): covalent; biochemical pActivity 8.1
- FGFR4 (fibroblast growth factor receptor 4): biochemical pActivity 7.34
- FGFR2 (fibroblast growth factor receptor 2): biochemical pActivity 8.36
- KCNH2 (potassium voltage-gated channel subfamily H member 2): cellular pActivity 5.95
